Structure: larval nervous system (part 2 of 2)
Species: Drosophila melanogaster
Database: Alliance of Genome Resources curated wild-type expression
Description: Nervous system of the embryo/larva.
Identifier: FBbt:00001911
Synonyms: embryonic/larval nervous system
Parent terms: is a nervous system; part of larva
Child terms with annotated genes: larval glial cell (217); larval neuron (530); larval central nervous system (2176); larval peripheral nervous system (351); nervous system of embryonic/larval thorax (91); nervous system of embryonic/larval abdomen (101); neuron projection bundle of larval ventral nerve cord (90); embryonic/larval midline accessory cell (53)
Further genes annotated only to more specific terms: 1764

Genes expressed here, continued:
- aurB: (embryonic stage 13, RNA in situ); (embryonic stage 16, RNA in situ); 2 more
- shep: (embryonic stage 16, RNA in situ); (embryonic stage 14, RNA in situ); 2 more
- hang: (embryonic stage 13, RNA in situ); (embryonic stage 15, RNA in situ); 2 more
- Shal: (embryonic stage 16, RNA in situ); (embryonic stage 13, RNA in situ); 2 more
- CycA: (embryonic stage 16, RNA in situ); (embryonic stage 15, RNA in situ); 2 more
- sbb: (embryonic stage 13, RNA in situ); (embryonic stage 16, RNA in situ); 2 more
- CG13912: (embryonic stage 15, RNA in situ); (embryonic stage 16, RNA in situ); 2 more
- D (Dichaete): (embryonic stage 13, RNA in situ); (embryonic stage 16, RNA in situ); 2 more
- ADD1: (embryonic stage 13, RNA in situ); (embryonic stage 14, RNA in situ); 2 more
- ATP8A: (embryonic stage 16, RNA in situ); (embryonic stage 13, RNA in situ); 2 more
- ncd: (embryonic stage 14, RNA in situ); (embryonic stage 13, RNA in situ); 2 more
- Cam: (embryonic stage 15, RNA in situ); (embryonic stage 13, RNA in situ); 2 more
- lncRNA:roX1: (embryonic stage 16, RNA in situ); (embryonic stage 14, RNA in situ); 2 more
- babos: (embryonic stage 14, RNA in situ); (embryonic stage 16, RNA in situ); 2 more
- CG12054 (uncharacterized protein): (embryonic stage 14, RNA in situ); (embryonic stage 16, RNA in situ); 2 more
- skl: (embryonic stage 16, RNA in situ); (embryonic stage 14, RNA in situ); 2 more
- Polr2B: (embryonic stage 13, RNA in situ); (embryonic stage 14, RNA in situ); 2 more
- en: (embryonic stage 16, RNA in situ); (embryonic stage 13, RNA in situ); 2 more
- PpD5: (embryonic stage 13, RNA in situ); (embryonic stage 16, RNA in situ); 2 more
- Dscam1: (embryonic stage 15, RNA in situ); (embryonic stage 16, RNA in situ); 2 more
- dUTPase: (embryonic stage 16, RNA in situ); (embryonic stage 13, RNA in situ); 2 more
- sls: (embryonic stage 16, RNA in situ); (embryonic stage 13, RNA in situ); 2 more
- dpa: (embryonic stage 15, RNA in situ); (embryonic stage 16, RNA in situ); 2 more
- Gabat: (embryonic stage 14, RNA in situ); (embryonic stage 15, RNA in situ); 2 more
- nej: (embryonic stage 12, RNA in situ) PMID:21896737; (embryonic stage 15, RNA in situ) PMID:21896737; 2 more
- rux: (embryonic stage 14, RNA in situ); (embryonic stage 13, RNA in situ); 2 more
- gwl: (embryonic stage 13, RNA in situ); (embryonic stage 16, RNA in situ); 2 more
- CG6765: (embryonic stage 15, RNA in situ); (embryonic stage 13, RNA in situ); 2 more
- CG11504 (uncharacterized protein): (embryonic stage 16, RNA in situ); (embryonic stage 13, RNA in situ); 2 more
- flfl: (embryonic stage 14, RNA in situ); (embryonic stage 15, RNA in situ); 2 more
- Adf1: (embryonic stage 15, RNA in situ); (embryonic stage 13, RNA in situ); 2 more
- CG2310: (embryonic stage 14, RNA in situ); (embryonic stage 13, RNA in situ); 2 more
- Pitslre (pitslre): (embryonic stage 13, RNA in situ); (embryonic stage 14, RNA in situ); 2 more
- CG4230: (embryonic stage 16, RNA in situ); (embryonic stage 14, RNA in situ); 2 more
- Ktl: (embryonic stage 14, RNA in situ); (embryonic stage 15, RNA in situ); 2 more
- dbo: (embryonic stage 16, RNA in situ); (embryonic stage 15, RNA in situ); 2 more
- CG6654: (embryonic stage 15, RNA in situ); (embryonic stage 13, RNA in situ); 2 more
- Tet: (embryonic stage 13, RNA in situ); (embryonic stage 15, RNA in situ); 2 more
- snRNP-U1-70K: (embryonic stage 14, RNA in situ); (embryonic stage 15, RNA in situ); 2 more
- AstA (Allatostatin A): (embryonic stage 13, RNA in situ); (embryonic stage 16, RNA in situ); 2 more
- CG3529: (embryonic stage 14, RNA in situ); (embryonic stage 16, RNA in situ); 2 more
- CG10338: (embryonic stage 13, RNA in situ); (embryonic stage 14, RNA in situ); 2 more
- CenG1A (Centaurin gamma 1A): (embryonic stage 14, RNA in situ); (embryonic stage 16, RNA in situ); 2 more
- RnrS: (embryonic stage 13, RNA in situ); (embryonic stage 14, RNA in situ); 2 more
- fzy: (embryonic stage 15, RNA in situ); (embryonic stage 14, RNA in situ); 2 more
- wwk: (embryonic stage 15, RNA in situ); (embryonic stage 14, RNA in situ); 2 more
- MED27: (embryonic stage 13, RNA in situ); (embryonic stage 16, RNA in situ); 2 more
- tara: (embryonic stage 13, RNA in situ); (embryonic stage 16, RNA in situ); 2 more
- Cyp4g15: (embryonic stage 16, RNA in situ); (embryonic stage 15, RNA in situ); 2 more
- CG45071: (embryonic stage 15, RNA in situ); (embryonic stage 14, RNA in situ); 2 more
- Imp: (embryonic stage 15, RNA in situ) PMID:21896737; (embryonic stage 14, RNA in situ) PMID:21896737; 2 more
- Septin1 (Septin 1): (embryonic stage 15, RNA in situ); (embryonic stage 16, RNA in situ); 2 more
- wry: (embryonic stage 15, RNA in situ); (embryonic stage 14, RNA in situ); 2 more
- CG32809: (embryonic stage 16, RNA in situ); (embryonic stage 13, RNA in situ); 2 more
- Snx1: (embryonic stage 14, RNA in situ); (embryonic stage 15, RNA in situ); 2 more
- sna: (embryonic stage 14, RNA in situ); (embryonic stage 16, RNA in situ); 2 more
- CanB: (embryonic stage 16, RNA in situ); (embryonic stage 13, RNA in situ); 2 more
- Plap: (embryonic stage 13, RNA in situ); (embryonic stage 16, RNA in situ); 2 more
- CG5160: (embryonic stage 15, RNA in situ); (embryonic stage 13, RNA in situ); 2 more
- Galphaq: (embryonic stage 16, RNA in situ); (embryonic stage 13, RNA in situ); 2 more
- Df31: (embryonic stage 16, RNA in situ); (embryonic stage 14, RNA in situ); 2 more
- Bap111 (Brahma associated protein 111kD): (embryonic stage 15, RNA in situ); (embryonic stage 13, RNA in situ); 2 more
- Scgalpha: (embryonic stage 15, RNA in situ); (embryonic stage 13, RNA in situ); 2 more
- Pfdn1: (embryonic stage 14, RNA in situ); (embryonic stage 15, RNA in situ); 2 more
- CG3732: (embryonic stage 14, RNA in situ); (embryonic stage 16, RNA in situ); 2 more
- Cpsf6 (Cleavage and polyadenylation specific factor 6): (embryonic stage 16, RNA in situ); (embryonic stage 13, RNA in situ); 2 more
- Vha68-1: (embryonic stage 15, RNA in situ); (embryonic stage 16, RNA in situ); 2 more
- Ote: (embryonic stage 14, RNA in situ); (embryonic stage 16, RNA in situ); 2 more
- S: (embryonic stage 16, RNA in situ); (embryonic stage 13, RNA in situ); 2 more
- toy: (embryonic stage 16, RNA in situ); (embryonic stage 13, RNA in situ); 2 more
- sick: (embryonic stage 13, RNA in situ); (embryonic stage 16, RNA in situ); 2 more
- igl: (embryonic stage 13, RNA in situ); (embryonic stage 14, RNA in situ); 2 more
- seq: (embryonic stage 15, RNA in situ); (embryonic stage 16, RNA in situ); 2 more
- CycB3: (embryonic stage 16, RNA in situ); (embryonic stage 15, RNA in situ); 2 more
- CG9098: (embryonic stage 15, RNA in situ); (embryonic stage 14, RNA in situ); 2 more
- Thor: (embryonic stage 15, RNA in situ); (embryonic stage 14, RNA in situ); 2 more
- asp: (embryonic stage 14, RNA in situ); (embryonic stage 15, RNA in situ); 2 more
- pita: (embryonic stage 15, RNA in situ); (embryonic stage 13, RNA in situ); 2 more
- Antp: (embryonic stage 16, RNA in situ); (embryonic stage 14, RNA in situ); 2 more
- MED17: (embryonic stage 15, RNA in situ); (embryonic stage 16, RNA in situ); 2 more
- HGTX: (embryonic stage 16, RNA in situ); (embryonic stage 15, RNA in situ); 2 more
- comt (comatose): (embryonic stage 15, RNA in situ); (embryonic stage 13, RNA in situ); 2 more
- vtd (verthandi): (embryonic stage 13, RNA in situ); (embryonic stage 14, RNA in situ); 2 more
- Su(var)205: (embryonic stage 15, RNA in situ); (embryonic stage 13, RNA in situ); 2 more
- CG1910: (embryonic stage 16, RNA in situ); (embryonic stage 15, RNA in situ); 2 more
- CG18599: (embryonic stage 13, RNA in situ); (embryonic stage 16, RNA in situ); 2 more
- kn: (embryonic stage 15, RNA in situ); (embryonic stage 14, RNA in situ); 2 more
- Hsp27: (embryonic stage 16, RNA in situ); (embryonic stage 14, RNA in situ); 2 more
- rept (reptin): (embryonic stage 13, RNA in situ); (embryonic stage 16, RNA in situ); 2 more
- mspo: (embryonic stage 15, RNA in situ); (embryonic stage 13, RNA in situ); 2 more
- fkh: (embryonic stage 16, RNA in situ); (embryonic stage 13, RNA in situ); 2 more
- exd (extradenticle): (embryonic stage 14, RNA in situ); (embryonic stage 15, RNA in situ); 2 more
- zld: (embryonic stage 13, RNA in situ); (embryonic stage 14, RNA in situ); 2 more
- rngo: (embryonic stage 15, RNA in situ); (embryonic stage 13, RNA in situ); 2 more
- tral: (embryonic stage 15, RNA in situ); (embryonic stage 14, RNA in situ); 2 more
- Syx6: (embryonic stage 13, RNA in situ); (embryonic stage 16, RNA in situ); 2 more
- Rcc1: (embryonic stage 14, RNA in situ); (embryonic stage 13, RNA in situ); 2 more
- DIP-beta: (embryonic stage 13, RNA in situ); (embryonic stage 15, RNA in situ); 2 more
- su(Hw): (embryonic stage 14, RNA in situ); (embryonic stage 15, RNA in situ); 2 more
- tsh: (embryonic stage 13, RNA in situ); (embryonic stage 15, RNA in situ); 2 more
- CG31368: (embryonic stage 14, RNA in situ); (embryonic stage 15, RNA in situ); 2 more
- Wnt4: (embryonic stage 14, RNA in situ); (embryonic stage 13, RNA in situ); 2 more
- CG3618: (embryonic stage 15, RNA in situ); (embryonic stage 14, RNA in situ); 2 more
- Snr1 (Snf5-related 1): (embryonic stage 15, RNA in situ); (embryonic stage 13, RNA in situ); 2 more
- Rsf1: (embryonic stage 13, RNA in situ); (embryonic stage 15, RNA in situ); 2 more
- Tsp42Ee: (embryonic stage 13, RNA in situ); (embryonic stage 16, RNA in situ); 2 more
- cmpy: (embryonic stage 14, RNA in situ); (embryonic stage 13, RNA in situ); 2 more
- Trim9: (embryonic stage 14, RNA in situ); (embryonic stage 16, RNA in situ); 2 more
- CG15141: (embryonic stage 16, RNA in situ); (embryonic stage 13, RNA in situ); 2 more
- Rbf: (embryonic stage 13, RNA in situ); (embryonic stage 16, RNA in situ); 2 more
- jef: (embryonic stage 15, RNA in situ); (embryonic stage 13, RNA in situ); 2 more
- Mcm2: (embryonic stage 14, RNA in situ); (embryonic stage 16, RNA in situ); 2 more
- Uba1: (embryonic stage 15, RNA in situ); (embryonic stage 13, RNA in situ); 2 more
- metro: (embryonic stage 14, RNA in situ); (embryonic stage 13, RNA in situ); 2 more
- pdm2: (embryonic stage 13, RNA in situ); (embryonic stage 16, RNA in situ); 2 more
- alphaSnap: (embryonic stage 13, RNA in situ); (embryonic stage 15, RNA in situ); 2 more
- Ets65A: (embryonic stage 16, RNA in situ); (embryonic stage 15, RNA in situ); 2 more
- Mcm3: (embryonic stage 15, RNA in situ); (embryonic stage 13, RNA in situ); 2 more
- egg: (embryonic stage 13, RNA in situ); (embryonic stage 14, RNA in situ); 2 more
- l(3)05822: (embryonic stage 16, RNA in situ); (embryonic stage 15, RNA in situ); 2 more
- Lmx1a: (embryonic stage 14, RNA in situ); (embryonic stage 16, RNA in situ); 2 more
- CG1622: (embryonic stage 14, RNA in situ); (embryonic stage 13, RNA in situ); 2 more
- Nmda1: (embryonic stage 16, RNA in situ); (embryonic stage 13, RNA in situ); 2 more
- erm: (embryonic stage 13, RNA in situ); (embryonic stage 14, RNA in situ); 2 more
- Lis-1: (embryonic stage 14, RNA in situ); (embryonic stage 15, RNA in situ); 2 more
- CG11426: (embryonic stage 13, RNA in situ); (embryonic stage 14, RNA in situ); 2 more
- pum: (embryonic stage 14, RNA in situ) PMID:21896737; (embryonic stage 12, RNA in situ) PMID:21896737; 2 more
- Gbeta5: (embryonic stage 16, RNA in situ); (embryonic stage 15, RNA in situ); 2 more
- nrv3: (embryonic stage 15, RNA in situ); (embryonic stage 16, RNA in situ); 2 more
- DCTN2-p50: (embryonic stage 16, RNA in situ); (embryonic stage 13, RNA in situ); 2 more
- msi: (larval stage, in situ reporter) PMID:8043282
- HPS4: (embryonic stage 14, RNA in situ); (embryonic stage 13, RNA in situ); 2 more
- CG2225: (embryonic stage 15, RNA in situ); (embryonic stage 14, RNA in situ); 2 more
- Odj: (embryonic stage 16, RNA in situ); (embryonic stage 14, RNA in situ); 2 more
- Ada3: (embryonic stage 16, RNA in situ); (embryonic stage 13, RNA in situ); 2 more
- BCL7-like: (embryonic stage 15, RNA in situ); (embryonic stage 14, RNA in situ); 2 more
- CG5080: (embryonic stage 16, RNA in situ); (embryonic stage 15, RNA in situ); 2 more
- Tsp42Ej (Tetraspanin 42Ej): (embryonic stage 14, RNA in situ); (embryonic stage 13, RNA in situ); 2 more
- Gen: (embryonic stage 15, RNA in situ); (embryonic stage 13, RNA in situ); 2 more
- AMPdeam (AMP deaminase): (embryonic stage 15, RNA in situ); (embryonic stage 14, RNA in situ); 2 more
- Trax: (embryonic stage 15, RNA in situ); (embryonic stage 16, RNA in situ); 2 more
- scrt: (embryonic stage 15, RNA in situ); (embryonic stage 14, RNA in situ); 2 more
- Dap160: (embryonic stage 16, RNA in situ); (embryonic stage 14, RNA in situ); 2 more
- tap: (embryonic stage 13, RNA in situ); (embryonic stage 14, RNA in situ); 2 more
- Kr-h1: (embryonic stage 14, RNA in situ); (embryonic stage 15, RNA in situ); 2 more
- inaE: (embryonic stage 13, RNA in situ); (embryonic stage 14, RNA in situ); 2 more
- Mob4 (MOB kinase activator 4): (embryonic stage 14, RNA in situ); (embryonic stage 16, RNA in situ); 2 more
- Pp4-19C: (embryonic stage 14, RNA in situ); (embryonic stage 13, RNA in situ); 2 more
- siz: (embryonic stage 15, RNA in situ); (embryonic stage 13, RNA in situ); 2 more
- CG6418: (embryonic stage 15, RNA in situ); (embryonic stage 16, RNA in situ); 2 more
- run: (embryonic stage 14, RNA in situ); (embryonic stage 13, RNA in situ); 2 more
- Syt4: (embryonic stage 13, RNA in situ); (embryonic stage 16, RNA in situ); 2 more
- qtc: (embryonic stage 13, RNA in situ); (embryonic stage 16, RNA in situ); 2 more
- La: (embryonic stage 16, RNA in situ); (embryonic stage 13, RNA in situ); 2 more
- XNP: (embryonic stage 16, RNA in situ); (embryonic stage 14, RNA in situ); 2 more
- Pis: (embryonic stage 14, RNA in situ); (embryonic stage 13, RNA in situ); 2 more
- CG8149: (embryonic stage 13, RNA in situ); (embryonic stage 16, RNA in situ); 2 more
- mod(mdg4) (modifier of mdg4): (embryonic stage 15, RNA in situ); (embryonic stage 13, RNA in situ); 2 more
- Tmtc3: (embryonic stage 13, RNA in situ); (embryonic stage 16, RNA in situ); 2 more
- sn: (embryonic stage 15, RNA in situ); (embryonic stage 16, RNA in situ); 2 more
- mei-S332: (embryonic stage 15, RNA in situ); (embryonic stage 14, RNA in situ); 2 more
- CG32204: (embryonic stage 15, RNA in situ); (embryonic stage 16, RNA in situ); 2 more
- CG11248: (embryonic stage 14, RNA in situ); (embryonic stage 16, RNA in situ); 2 more
- Deaf1: (embryonic stage 16, RNA in situ); (embryonic stage 13, RNA in situ); 2 more
- CG13305: (embryonic stage 13, RNA in situ); (embryonic stage 14, RNA in situ); 2 more
- CG8036: (embryonic stage 16, RNA in situ); (embryonic stage 15, RNA in situ); 2 more
- CG3544: (embryonic stage 15, RNA in situ); (embryonic stage 14, RNA in situ); 2 more
- rump: (embryonic stage 14, RNA in situ); (embryonic stage 16, RNA in situ); 2 more
- Dph1: (embryonic stage 15, RNA in situ); (embryonic stage 16, RNA in situ); 2 more
- ICA69: (embryonic stage 16, RNA in situ); (embryonic stage 13, RNA in situ); 2 more
- RhoGAP71E (Rho GTPase activating protein at 71E): (embryonic stage 16, RNA in situ); (embryonic stage 13, RNA in situ); 2 more
- Bx (Beadex): (embryonic stage 16, RNA in situ); (embryonic stage 13, RNA in situ); 2 more
- L: (embryonic stage 15, RNA in situ); (embryonic stage 13, RNA in situ); 2 more
- repo: (embryonic stage 16, RNA in situ); (embryonic stage 13, RNA in situ); 2 more
- Mgat2: (embryonic stage 14, RNA in situ); (embryonic stage 13, RNA in situ); 2 more
- Cbp53E: (embryonic stage 15, RNA in situ); (embryonic stage 16, RNA in situ); 2 more
- PCNA: (embryonic stage 13, RNA in situ) PMID:23979936
- CG15651: (embryonic stage 14, RNA in situ); (embryonic stage 15, RNA in situ); 2 more
- Fur1: (embryonic stage 15, RNA in situ); (embryonic stage 13, RNA in situ); 2 more
- Brd7-9: (embryonic stage 15, RNA in situ); (embryonic stage 16, RNA in situ); 2 more
- CG15236: (embryonic stage 14, RNA in situ); (embryonic stage 16, RNA in situ); 2 more
- Ndfip: (embryonic stage 14, RNA in situ); (embryonic stage 16, RNA in situ); 2 more
- tey: (embryonic stage 14, RNA in situ); (embryonic stage 15, RNA in situ); 2 more
- CG18766: (embryonic stage 15, RNA in situ); (embryonic stage 14, RNA in situ); 2 more
- trh: (embryonic stage 13, RNA in situ); (embryonic stage 16, RNA in situ); 2 more
- mor (moira): (embryonic stage 14, RNA in situ); (embryonic stage 16, RNA in situ); 2 more
- CG11247: (embryonic stage 13, RNA in situ); (embryonic stage 14, RNA in situ); 2 more
- msb1l: (embryonic stage 14, RNA in situ); (embryonic stage 13, RNA in situ); 2 more
- Nrt: (embryonic stage 13, RNA in situ); (embryonic stage 16, RNA in situ); 2 more
- pzg: (embryonic stage 15, RNA in situ); (embryonic stage 13, RNA in situ); 2 more
- Orc4: (embryonic stage 13, RNA in situ); (embryonic stage 15, RNA in situ); 2 more
- Dgk: (embryonic stage 16, RNA in situ); (embryonic stage 13, RNA in situ); 2 more
- CG10804: (embryonic stage 15, RNA in situ); (embryonic stage 16, RNA in situ); 2 more
- mei-38: (embryonic stage 15, RNA in situ); (embryonic stage 13, RNA in situ); 2 more
- CG31650: (embryonic stage 15, RNA in situ); (embryonic stage 13, RNA in situ); 2 more
- Cdk1: (embryonic stage 14, RNA in situ); (embryonic stage 15, RNA in situ); 2 more
- CG3184 (uncharacterized protein): (embryonic stage 13, RNA in situ); (embryonic stage 15, RNA in situ); 2 more
- HDAC1: (embryonic stage 14, RNA in situ); (embryonic stage 15, RNA in situ); 2 more
- CG15118: (embryonic stage 16, RNA in situ); (embryonic stage 13, RNA in situ); 2 more
- naz: (embryonic stage 13, RNA in situ); (embryonic stage 16, RNA in situ); 2 more
- CG32066: (embryonic stage 13, RNA in situ); (embryonic stage 14, RNA in situ); 2 more
- Caf1-55 (Chromatin assembly factor 1, p55 subunit): (embryonic stage 15, RNA in situ); (embryonic stage 16, RNA in situ); 2 more
- MRG15 (MORF-related gene 15): (embryonic stage 15, RNA in situ); (embryonic stage 14, RNA in situ); 2 more
- CG3168: (embryonic stage 15, RNA in situ); (embryonic stage 14, RNA in situ); 2 more
- Ctps: (embryonic stage 13, RNA in situ); (embryonic stage 14, RNA in situ); 2 more
- CG6126 (uncharacterized protein): (embryonic stage 15, RNA in situ); (embryonic stage 14, RNA in situ); 2 more
- mts: (embryonic stage 13, RNA in situ); (embryonic stage 14, RNA in situ); 2 more
- nwk: (embryonic stage 13, RNA in situ); (embryonic stage 14, RNA in situ); 2 more
- nmo: (embryonic stage 14, RNA in situ); (embryonic stage 13, RNA in situ); 2 more
- brat: (embryonic stage 13, RNA in situ); (embryonic stage 14, RNA in situ); 2 more
- CG31088: (embryonic stage 15, RNA in situ); (embryonic stage 16, RNA in situ); 2 more
- Ack-like: (embryonic stage 15, RNA in situ); (embryonic stage 16, RNA in situ); 2 more
- l(1)sc: (embryonic stage 14, RNA in situ); (embryonic stage 15, RNA in situ); 2 more
- Ran: (embryonic stage 16, RNA in situ); (embryonic stage 13, RNA in situ); 2 more
- cib: (embryonic stage 13, RNA in situ); (embryonic stage 15, RNA in situ); 2 more
- CG14042: (embryonic stage 14, RNA in situ); (embryonic stage 16, RNA in situ); 2 more
- CG4502: (embryonic stage 15, RNA in situ); (embryonic stage 16, RNA in situ); 2 more
- Synd: (embryonic stage 16, immunohistochemistry) PMID:19059483
- CG9992: (embryonic stage 13, RNA in situ); (embryonic stage 16, RNA in situ); 2 more
- dpn: (larval stage, in situ reporter) PMID:1427077; (embryonic stage 16, RNA in situ); 3 more
- CG44838: (embryonic stage 15, RNA in situ); (embryonic stage 14, RNA in situ); 2 more
- Tmx3: (embryonic stage 16, RNA in situ); (embryonic stage 15, RNA in situ); 2 more
- CG5913: (embryonic stage 15, RNA in situ); (embryonic stage 13, RNA in situ); 2 more
- insv: (embryonic stage 16, RNA in situ); (embryonic stage 13, RNA in situ); 2 more
- CG14868: (embryonic stage 16, RNA in situ); (embryonic stage 13, RNA in situ); 2 more
- Sulf1: (embryonic stage 15, RNA in situ); (embryonic stage 14, RNA in situ); 2 more
- tup: (embryonic stage 14, RNA in situ); (embryonic stage 16, RNA in situ); 2 more
- Nnf1a: (embryonic stage 13, RNA in situ); (embryonic stage 16, RNA in situ); 2 more
- Cap-D2: (embryonic stage 15, RNA in situ); (embryonic stage 13, RNA in situ); 2 more
- ena (enabled): (embryonic stage 14, RNA in situ); (embryonic stage 15, RNA in situ); 2 more
- mago: (embryonic stage 16, RNA in situ); (embryonic stage 14, RNA in situ); 2 more
- Etl1: (embryonic stage 15, RNA in situ); (embryonic stage 16, RNA in situ); 2 more
- ZAP3: (embryonic stage 13, RNA in situ); (embryonic stage 16, RNA in situ); 2 more
- CG42507: (embryonic stage 16, RNA in situ); (embryonic stage 15, RNA in situ); 2 more
- Cyt-c-p: (embryonic stage 15, RNA in situ); (embryonic stage 16, RNA in situ); 2 more
- CG17124: (embryonic stage 16, RNA in situ); (embryonic stage 14, RNA in situ); 2 more
- trx: (embryonic stage 14, RNA in situ); (embryonic stage 15, RNA in situ); 2 more
- rg: (embryonic stage 13, RNA in situ); (embryonic stage 14, RNA in situ); 2 more
- Obp44a: (embryonic stage 16, RNA in situ); (embryonic stage 14, RNA in situ); 2 more
- tutl (turtle): (embryonic stage 13, RNA in situ); (embryonic stage 16, RNA in situ); 2 more
- smid: (embryonic stage 15, RNA in situ); (embryonic stage 14, RNA in situ); 2 more
- CG7156: (embryonic stage 14, RNA in situ); (embryonic stage 15, RNA in situ); 2 more
- CG13248: (embryonic stage 15, RNA in situ); (embryonic stage 13, RNA in situ); 2 more
- Acn: (embryonic stage 15, RNA in situ); (embryonic stage 14, RNA in situ); 2 more
- nod (no distributive disjunction): (embryonic stage 15, RNA in situ); (embryonic stage 16, RNA in situ); 2 more
- cry: (embryonic stage 13, RNA in situ); (embryonic stage 14, RNA in situ); 2 more
- cas: (embryonic stage 15, RNA in situ); (embryonic stage 14, RNA in situ); 2 more
- stan: (embryonic stage 14, RNA in situ); (embryonic stage 13, RNA in situ); 2 more
- TER94: (embryonic stage 13, RNA in situ); (embryonic stage 14, RNA in situ); 2 more
- hb: (embryonic stage 14, RNA in situ); (embryonic stage 16, RNA in situ); 2 more
- CG6178 (uncharacterized protein): (embryonic stage 14, RNA in situ); (embryonic stage 13, RNA in situ); 2 more
- Pdcd4: (embryonic stage 16, RNA in situ); (embryonic stage 13, RNA in situ); 2 more
- Pop2: (embryonic stage 14, RNA in situ); (embryonic stage 16, RNA in situ); 2 more
- toc: (embryonic stage 14, RNA in situ); (embryonic stage 15, RNA in situ); 2 more
- pxb (pxb): (embryonic stage 15, RNA in situ); (embryonic stage 13, RNA in situ); 2 more
- Slbp: (embryonic stage 13, RNA in situ); (embryonic stage 14, RNA in situ); 2 more
- Ge-1: (embryonic stage 13, RNA in situ); (embryonic stage 15, RNA in situ); 2 more
- scaf6: (embryonic stage 13, RNA in situ); (embryonic stage 16, RNA in situ); 2 more
- CG2656: (embryonic stage 15, RNA in situ); (embryonic stage 16, RNA in situ); 2 more
- HP1c: (embryonic stage 13, RNA in situ); (embryonic stage 14, RNA in situ); 2 more
- Ip6k: (embryonic stage 15, RNA in situ); (embryonic stage 13, RNA in situ); 2 more
- twz: (embryonic stage 14, RNA in situ); (embryonic stage 15, RNA in situ); 2 more
- Brf: (embryonic stage 16, RNA in situ); (embryonic stage 14, RNA in situ); 2 more
- Arp1: (embryonic stage 16, RNA in situ); (embryonic stage 14, RNA in situ); 2 more
- TfIIS: (embryonic stage 13, RNA in situ); (embryonic stage 16, RNA in situ); 2 more
- Gbeta13F: (embryonic stage 14, RNA in situ); (embryonic stage 15, RNA in situ); 2 more
- Ndae1: (embryonic stage 15, RNA in situ); (embryonic stage 14, RNA in situ); 2 more
- Orc2: (embryonic stage 14, RNA in situ); (embryonic stage 16, RNA in situ); 2 more
- Lkr: (embryonic stage 13, RNA in situ); (embryonic stage 14, RNA in situ); 2 more
- Rab6 (Rab6): (embryonic stage 15, RNA in situ); (embryonic stage 13, RNA in situ); 2 more
- CG9346: (embryonic stage 16, RNA in situ); (embryonic stage 14, RNA in situ); 2 more
- Nrx-IV: (embryonic stage 16, in situ reporter) PMID:17178401
- Rilpl (Rab interacting lysosomal protein like): (embryonic stage 13, RNA in situ); (embryonic stage 16, RNA in situ); 2 more
- Mcm5: (embryonic stage 15, RNA in situ); (embryonic stage 13, RNA in situ); 2 more
- x16: (embryonic stage 13, RNA in situ); (embryonic stage 16, RNA in situ); 2 more
- CG13893: (embryonic stage 14, RNA in situ); (embryonic stage 13, RNA in situ); 2 more
- CG31365: (embryonic stage 15, RNA in situ); (embryonic stage 13, RNA in situ); 2 more
- Cdk2: (embryonic stage 13, RNA in situ); (embryonic stage 15, RNA in situ); 2 more
- CG32817 (uncharacterized protein): (embryonic stage 15, RNA in situ); (embryonic stage 13, RNA in situ); 2 more
- SP555: (embryonic stage 15, RNA in situ); (embryonic stage 16, RNA in situ); 2 more
- CASK: (embryonic stage 15, RNA in situ); (embryonic stage 14, RNA in situ); 2 more
- uzip: (embryonic stage 15, RNA in situ); (embryonic stage 14, RNA in situ); 2 more
- Moca-cyp: (embryonic stage 15, RNA in situ); (embryonic stage 13, RNA in situ); 2 more
- wls (wntless): (embryonic stage 16, RNA in situ); (embryonic stage 13, RNA in situ); 2 more
- Prp16: (embryonic stage 14, RNA in situ); (embryonic stage 13, RNA in situ); 2 more
- row: (embryonic stage 15, RNA in situ); (embryonic stage 14, RNA in situ); 2 more
- CG7565: (embryonic stage 15, RNA in situ); (embryonic stage 14, RNA in situ); 2 more
- Gcn5: (embryonic stage 15, RNA in situ); (embryonic stage 13, RNA in situ); 2 more
- Arfip: (embryonic stage 15, RNA in situ) PMID:23596322
- Hs3st-A: (embryonic stage 16, RNA in situ); (embryonic stage 14, RNA in situ); 2 more
- RnrL: (embryonic stage 15, RNA in situ); (embryonic stage 16, RNA in situ); 2 more
- CG13928: (embryonic stage 14, RNA in situ); (embryonic stage 13, RNA in situ); 2 more
- FucTA: (embryonic stage 15, RNA in situ); (embryonic stage 16, RNA in situ); 2 more
- borr: (embryonic stage 16, RNA in situ); (embryonic stage 15, RNA in situ); 2 more
- Flo1: (embryonic stage 13, RNA in situ); (embryonic stage 16, RNA in situ); 2 more
- Mink: (embryonic stage 15, RNA in situ); (embryonic stage 14, RNA in situ); 2 more
- Toll-6: (embryonic stage 14, RNA in situ); (embryonic stage 13, RNA in situ); 2 more
- amn: (third instar larval stage, in situ reporter) PMID:26877086
- CG8478 (uncharacterized protein): (embryonic stage 15, RNA in situ); (embryonic stage 13, RNA in situ); 2 more
- dati: (embryonic stage 16, RNA in situ); (embryonic stage 13, RNA in situ); 2 more
- Orc5: (embryonic stage 16, RNA in situ); (embryonic stage 15, RNA in situ); 2 more
- Taf3: (embryonic stage 14, RNA in situ); (embryonic stage 15, RNA in situ); 2 more
- TTLL4B: (embryonic stage 14, RNA in situ); (embryonic stage 16, RNA in situ); 2 more
- Psa: (embryonic stage 14, RNA in situ); (embryonic stage 16, RNA in situ); 2 more
- Set: (embryonic stage 13, RNA in situ); (embryonic stage 15, RNA in situ); 2 more
- CG8818: (embryonic stage 15, RNA in situ); (embryonic stage 16, RNA in situ); 2 more
- alpha-Man-Ib: (embryonic stage 14, RNA in situ); (embryonic stage 16, RNA in situ); 2 more
- CG30116: (embryonic stage 15, RNA in situ); (embryonic stage 14, RNA in situ); 2 more
- Syt1 (Synaptotagmin 1): (embryonic stage 14, RNA in situ); (embryonic stage 13, RNA in situ); 2 more
